Organism: Macaca mulatta
Source: Gene Ontology annotations
Aspect: biological process
Evidence codes: IEA electronic annotation

Genes annotated directly (1):
- EGR2 (early growth response 2): involved in, IEA

GO term: rhombomere 3 structural organization
The process that contributes to creating the structural organization of rhombomere 3. This process pertains to the physical shaping of a rudimentary structure. Rhombomeres are transverse segments of the developing rhombencephalon. Rhombomeres are lineage restricted, express different genes from one another, and adopt different developmental fates. Rhombomeres are numbered in an anterior to posterior order.
Identifier: GO:0021659
Synonyms: rhombomere 3 structural organisation
Parent terms: is a rhombomere structural organization; part of rhombomere 3 morphogenesis
